# microtubule nucleation (GO:0007020)

Organism: Drosophila melanogaster
Source: FlyEnrichr library GO Biological Process GeneRIF Predicted zscore
Set type: genes predicted for the term from their co-expression with genes already linked to it

Genes (16):
- ana1 (anastral spindle 1)
- asl (asterless)
- ball (ballchen)
- BubR1 (Bub1-related kinase)
- Cap-D2 (CAP-D2 condensin subunit)
- cmet (CENP-meta)
- CoRest (CoRest)
- Incenp (Inner centromere protein)
- Ino80 (INO80 complex subunit)
- Klp67A (Kinesin-like protein at 67A)
- Mgtor (Megator)
- Nup358 (Nucleoporin 358kD)
- polybromo (polybromo)
- Ran (Ran)
- sti (sticky)
- sub (subito)
